Gene set: positive regulation of transcription initiation from RNA polymerase II promoter (GO:0060261)
Species: Danio rerio
Database: FishEnrichr library GO Biological Process 2018
Set type: genes annotated to a Gene Ontology biological process

Genes (9):
psmc1a psmc1b psmc2 psmc3 psmc4 psmc5 psmc6 sub1a sub1b
